Organism: Rattus norvegicus
Source: TFLink, small- and large-scale evidence

Targets (1701):
Cenpb, Spcs1, Timm21, Ksr1, Ppp3cc, Serpind1, H2bc27, Chdh, Mrpl11, Ing5, Smu1, Vps52, Rnf6, Vps51, Dmac1, Rnaseh2b, Rab11fip2, Slc4a1ap, Meig1, Ptpn9, Cemip2, Rpl41, Zscan20, Eme2, Sh3tc2,
Ipo4, Pms1, Trappc14, Sidt2, Rassf3, Mafg, Acot8, Ice1, Ssmem1, Iqgap3, Efl1, Qrsl1, Usp48, Fancc, Capn15, Helq, Foxo3, Cenpf, Taf1d, Pced1a, Bag4, Nubpl, Far1, Cebpd, Emc1,
Jph1, Mybbp1a, Mettl23, Dus2, Dram1, Atp1b2, Rnase12, Fastkd3, Bub3, Tbc1d22al, Sp1, Nsmce1, Gpatch2l, Vps9d1, Lrr1, Erlec1, Carm1, Ift43, Pbk, Lrrc75b, Cyp20a1, Tgfbrap1, Gls2, Harbi1, Pfkfb3,
Rbm22, Cyp4f5, Ahcy, Smc1a, Pih1d1, H4c2, Parl, Nr2c1, Rnf14, Ulk2, Pfas, Uqcrq, Dnajb5, Smim26, Klhl9, Arl2bp, Qtrt2, Tfpt, Anp32a, Abhd11, Dnajc10, Idua, Tbc1d13, Ndufb3, Ppp4r2,
Fbxo32, Snrpa1, Oip5, Rbm48, Foxa3, Bsdc1, Etf1, Acy1, Gpn1, Mief1, Tcf3, Flii, Uqcrb, LOC297756, Myl12a, Tdg, Kcnj10, Slc35b4, Specc1, Naca, Egr3, Ccdc163, Dgkz, Csnk2a2, Xrra1,
Hdhd2, Tbc1d19, Mcm5, Mrps30, Slc16a6, Dmd, Pfkm, C3h9orf78, Rev1, Cep104, Tnfaip8l1, C2cd5, Mob4, Lztfl1, Ccdc117, Ndufv1, Col23a1, Tnpo1, Zwilch, Ddx41, Tmem214, Mtg1, Gnpnat1, Glmn, Setd2,
Picalm, Echdc1, Pde2a, Epn1, Aldoa, Mtres1, Zfp593, Tmem106b, Vta1, Tomm40l, Nptn, Arhgap11a, Actr8, Mrps22, Ccna2, Smim14, Borcs5, Atg4b, C5h1orf50, Srxn1, Mark2, Aig1, Cdc37, Mapkbp1, Cul9,
Nhlrc1, Slc25a30, Acox3, Ssbp1, Osgin2, Polr1a, Maf, Zbtb25, Sall2, Nek9, Nap1l1, Coa6, H2ac21, Acad11, Gmcl1, Sec23ip, Fbf1, Hnrnph3, Med6, Cep76, Ddx6, Pafah1b1, Mrps7, Uqcr10, Ccne1,
Mbp, Kpna3, Cdin1, Zfp706, Rpl14, Cops8, Garin5a, Swi5, Abce1, Mrps2, Cyb5d1, Tbc1d20, Adam17, Relb, Pex11b, Tmem209, Psmc6, Klhdc1, Cntf, Fam78b, Ccnd3, Pierce2, Mre11, Ilf2, Nipa2,
Aqp11, Atp5mc2, Zdhhc17, Fto, Sdc4, Arl5a, Marcksl1, Rida, Slc12a9, Zfp263, Nav1, Vps39, Usf2, Itgb1, Abtb3, Lrrc8a, Blvrb, Wee1, Ctcf, Mbd1, Cdk5, Rhbdd2, Krtap12-4, Cyb5b, Serpinh1,
Hcn3, Ccpg1, E2f4, Kbtbd6, Mme, Kctd18, Rad9b, Calu, Med20, Pabpc1, Yars2, Nrp2, Pabir1, Alms1, Foxk2, Gpatch3, C5h1orf174, Ptcd3, Ric1, Khdrbs1, Pole3, Exoc6b, Psmb4, Qrich1, Klf10,
Txlna, Sez6, Asah1, Rpl22l1, Canx, Dynlt2b, Herc2, Naa25, Hexim1, Ankle1, Lgr4, Ndufc1, Psma5, Il17rb, Traf7, Wdr31, Serpini1, Qki, Armcx3, Rnf103, Tpp1, Prim1, Cep350, Scai, Prtg,
Hnrnpll, Zfp438, Fam204a, Ranbp2, Dusp5, Pygl, Mybl2, Rabl2, Grtp1, Zfp212, Dok1, Zfp507, Ttc21b, Gdf1, Slc27a1, Ngly1, Zfp84, Sec11a, Mpv17l, Tinagl1, Tbc1d10b, Peak1, Fat1, Adck1, Psmc4,
Ehd3, Ddx1, Eefsec, Glt8d1, Kics2, Apbb3, Cenpw, Atp5f1d, Zfp696, Pdcd10, Aff1, Ift56, Tmem127, Phlda1, Prkdc, C1ql3, Tpt1, Kif11, Sharpin, Hyal1, Unc13b, Gls, Ciao3, Rcn2, Nemp2,
Ppox, Rnf4, Dvl2, Drc2, Ift38, Map2, Rgs3, Ddx47, Exd1, Cdk1, Slc9a1, Wdr43, Nudt6, Chchd6, Ttc39c, Them7, Mrpl10, Ttc27, Sacm1l, Ccdc71, Rbm4b, Znfx1, Epb41l4b, Dgcr8, Acad9,
Ppp1r16a, Mrps35, Slc39a9, Rbck1, Pelo, Alyref, Atp6v1d, Chmp5, Prr12, Exoc3, Mocos, Zkscan3, Tusc3, Casp3, Nusap1, Bcl2l11, Mical2, Spdya, Lrrc8c, Sf3b3, Pdxp, Cbx6, Cog4, Zfp105, Gtf2e1,
Prpf4b, Nova1, Csrp1, Dbnl, Zfp202, Htt, Sf3a3, C2cd2, Polr2j, Fam161b, Pdik1l, Gatad2a, Foxm1, Dym, Unk, Zmym1, Aurkb, Specc1l, Uqcrfs1, Sec63, Ppara, Bcl2l13, Polr1b, Nlgn2, Ndufs2,
Naa60, Neurl1b, Pex19, Klf2, Ribc1, Styxl1, Gins1, Primpol, Ing3, Sipa1l1, Mrpl55, Mrpl49, Baiap2l1, Spata33, Egfl8, Rnd1, Mitf, Slc25a51, Dcaf10, Snrpd3, Cdadc1, Fam76b, Creld2, Zxdc, Pnpo,
Hax1, Pank1, Alg12, Gpr137, Pex1, Acvr1b, P3h2, Xpo6, Anks3, Mrnip, Dock9, Sgsm3, Dact1, Comt, Pskh1, Ipo7, Mecr, Chd2, Tmem68, Repin1, Ucp2, Mbd4, Mxd1, Dedd2, Hmmr,
Chn2, Hist1h1c, Sppl2b, Cln6, Ppib, Bcl7c, Lrrc46, Plcb3, Cox15, Fzd1, Sox6, Chchd2l2, Cnih1, Peli3, Ddx52, Lrrc42, Afg2a, Hjurp, Nudc, Prepl, Hdhd3, Zbtb7c, Tamalin, Wdfy1, Rcan1,
Zfp36l1, Rpgrip1l, Vgf, Lrguk, Napb, Fam177a1, C17h10orf67, Tmub2, Gmip, Smim15, Trak2, Entpd2, Coasy, Kdm5a, Ctxn1, Olfml2a, Minpp1, Ptges3l, Ipo13, Zfp11, N4bp2l2, Bax, Tkfc, Cox5a, Csgalnact2,
Snx8, Nup54, Epdr1, Tom1, Heatr5b, Thumpd2, Tfap2a, Adat2, Mrpl50, Golga1, Rexo5, H3c15, Mns1, Pld1, Chchd3, Rps6kb1, Pcca, Scyl1, Esrra, Mpg, R3hcc1l, Ptges2, Egr2, Cdv3, Wbp2,
Klhl10, Tst, Mrps10, Sox10, Tsfm, Fxyd1, Baiap2, Abcd3, Spindoc, Trmt5, Il3ra, Rgp1, Naf1, Slc6a8, Hnrnpul2, Rpp30, Nanp, Pdzd7, Tgfb1, Pcnx3, Tmed7, Cers5, Dimt1, Nup153, Washc2c,
Mrpl24, H1f10, Tcof1, Rasa2, Cutc, Pimreg, Pprc1, Smn1, Pard3b, Neu1, Hps5, Rps5, Morc2, C2cd3, Larp7, Chd8, Dph6, Chmp4b, Ephb4, Tut7, Ilrun, Smarcad1, Map4k5, Maco1, Akr1a1,
Ciao2b, Elac2, Fam53b, Acly, Eif3c, Spc25, Fhip2a, Msh5, Wdr37, Nop2, Supt7l, Phf20l1, Clstn2, Sprtn, Ap5s1, Gsx1, Mettl22, Sclt1, Gucd1, Fdx2, Ttc9c, Tex30, Crip2, Parpbp, Exosc3,
Slc25a19, Ccnt1, H2ac4, Dars2, Prcc, Pole2, Prpf31, Hdac2, Ndufa6, Abt1, Usp19, Nat10, Pcyt2, Mex3b, Slc11a1, Efemp2, Dnpep, Ift25, Atf6, Dbil5, Gpaa1, Rad52, Trmu, Lgi4, C5h9orf43,
Ttc7a, Hint2, Mex3a, Acot1, Ube2e3, Bloc1s2, Dnmt1, Chmp1a, Orc5, Mcfd2, Gclc, Marchf6, Svop, Arrdc3, Hsd17b8, Prpsap1, Pdlim1, Naa35, Trmt112, Dux4, Lmbrd2, Commd10, Ankrd37, Sdccag8, Zfc3h1,
Mrps15, Kmt5c, Septin7, Dck, Coq6, Nutf2, Ngrn, Usp46, Ppp4r3b, Tbc1d9, Eif2s1, Zfp687, Noc4l, Gba2, Lsr, Nup37, Plekhh3, Sostdc1, Ccm2, Simc1, Eif2b4, Hexa, Elof1, Ankrd40, Tgs1,
Amotl2, Elk4, Nt5m, Nop56, Clp1, Tesk2, Vps16, Exosc4, Kif15, Tsc22d1, Tmem101, Rragc, Arhgap5, Prdm4, Mrs2, Rdh14, Ngdn, Dnajb1, Tsg101, Id3, Txndc12, Jhy, Git1, Arhgdia, Dctn4,
Pcid2, Thsd7a, Timp3, Tsr1, Abcc5, Phtf1, Mtf2, Trpc4ap, Sbf1, Bad, Ddr1, Cldn19, Ptcd1, Prdx5, Evi5l, Dnajc16, C9h2orf69, Tmem212, Prmt1, H3f3b, Tmem43, Pdk4, Tax1bp3, Smad2, Fastkd1,
Esyt2, Ccdc191, Chp1, Cers1, Prdx1, Coq2, Tubgcp4, Slc39a6, Hdlbp, Slc7a5, Lamc1, Ppp1r11, Zfyve19, Rgs2, Eftud2, Rprml, Atg10, Hspa1b, Pfdn6, Med28, Itpr1, Mrpl54, Ankzf1, Prpf19, Clasp1,
Hus1, Arfgap1, Pts, Pik3r3, Birc5, Ap5b1, Usf3, Grap2, Etv5, Ddx23, Brd4, 2510039O18Rikl, Cish, G6pc3, Sec11c, Txnrd1, Arhgef12, Mocs3, Hspa13, Dpm1, Slc35a3, Zswim2, Pex3, Hmgb2, Stx11,
Cmas, Nudcd2, Chchd1, Prkrip1, Saa4, Rps15a, Adamts20, Zdhhc12, Mto1, Kcnk13, Ptpn13, Ptch2, Gpalpp1, Rnf169, Lysmd1, Igsf9b, Coa4, Tyw5, Faul1, Qtgal, C1qbp, Washc4, Klf11, Rbm43, C12h12orf43,
Phf8, Adat1, Ints10, Sult1a1, Dbp, Eef1akmt4, Sptssa, Cenpt, Nf2, Kctd20, Alkbh2, Ube3a, Pmpcb, Set, Sox2, Cdca2, Fiz1, Fam117b, Abcg3l3, Mplkip, Msl2, Cfap20, Ppp1r14b, Csk, Slx4,
Hbp1, Atg3, Eml6, Anapc11, Tbc1d22a, Mrpl18, Chic2, Zfp526, Kpna5, Arhgap12, Usp47, Tubb3, Vps28, Pogk, Abr, Rab24, Zfp692, Slc25a10, Jrk, Nifk, Itprid2, Me2, Pik3c3, Gdap2, Dnaaf10,
Grk6, Smarcal1, Slc31a2, Dnajc17, Ccdc127, Fcho2, Lsg1, Eri2, Srsf3, Sema6d, Ptprm, Kat6a, Pbld1, Ctsc, Gmppa, Rabep2, Sik1, Cdc42bpa, Notch1, Ube2g2, Aprt, Cdkn2a, Ddx27, Ints9, Top1mt,
Lpcat4, Ier3, Noa1, Nfatc3, Pithd1, Traf3ip3, Rrm2, Rev3l, Mdn1, Yap1, Tyk2, Fgfr1, Guf1, Patl1, Cald1, Secisbp2, Col5a3, Rplp0, Glb1, Pdzrn3, Ccny, Washc5, Brd9, Sec24a, Pola2,
Vac14, Ints15, Col4a1, Alkbh8, Hbegf, Cbarp, Ddx55, Itgb3, Piezo1, Kctd11, Tmem256, Tsen15, Haus6, Osbpl2, Abca1, Zbtb5, Chchd4, Dusp7, Trim46, Tmem240, Ap1ar, Gar1, Nap1l4, Tmem107, Ugp2,
Zfp653, Tusc2, Oxsr1, Snrnp35, Dop1b, Mdc1, Lztr1, Mettl18, Cops7a, Pip5k1b, Galnt17, Mrpl27, Aptx, Abhd1, Lsm14a, Dync2i1, Dnai4, Rufy1, Hpcal1, Sbf2, Thyn1, Sumf1, Per1, Armc2, Colgalt1,
Dnajc11, Rspry1, Lemd3, Pusl1, Tbccd1, Zfp37, Polr3g, Rexo4, Tmem242, Gcc2, Gadd45b, Dennd1b, Slc38a9, Notch2, Rnf214, Rbm28, Spdl1, Prr14l, Usp13, Anapc10, Stim1, Pigp, Gon4l, Cycs, Mrpl23,
Gnas, Tmed9, Cfl1, Cep55, Mocs1, Amotl1, Cdo1, Fbxw5, Elp5, Mrpl4, Fhip2b, Man2b1, Tubb4b, Lsm11, Gnai2, Arl5b, Topbp1, Sgo2, Hmgcr, Rab34, Marchf8, Sack1d, Elovl7, Cdk6, Rbm26,
Abhd17b, Atf2, Pdzd9, Zscan26, Crnkl1, Zkscan8, Oser1, Trim36, Dhx33, Brf1, Cd24, Srfbp1, Abhd12, Unc119, Tank, Nefm, Ncaph2, Rffl, Pigx, Cacnb3, Serinc1, Vhl, Rab30, Grpel1, Rundc1,
Pop1, Znhit1, Tor1aip2, Tspan11, Hs2st1, Smim5, Pxdc1, Hspb6, Eif2ak1, Lmf2, Pam, Dnajb11, Smim29, Wnk1, Plec, Armh1, Slc2a13, St3gal3, Ppp1r15a, Ajuba, Lamtor4, Vgll3, Ubr3, Nr2f6, Litaf,
Irak4, C5h1orf159, Zfp207, Ilk, Ythdc1, Tstd2, Pmp2, Flvcr2, Mblac2, P2rx4, Ankrd6, Cul4a, Cdca5, Med26, Kdm6a, Alkbh5, Mxd4, Wdr20, Jade2, Dnm1l, Erfe, Disp2, Ap3d1, Zfp277, Ska2,
Stx18, Zcchc2, Kctd5, Mia3, Cit, Naa40, Tle1, Polr3b, Ncoa7, Plekhb1, Casp2, Gtf3c6, Mylip, Srgap2, Pigs, Amn1, Scnm1, Gsto1, Smpd4, Stradb, Tomm40, Orai2, Cdkn1c, Csnk1a1, Vldlr,
Prmt3, Nuak1, B3gnt7, Gpn2, Ccz1, Ptch1, Mgme1, Tbc1d30, Trappc4, Dnaaf9, Zfp384, Tsc22d2, Plch1, Isg20l2, Pms2, Rrbp1, Wdr53, Letm2, Fam72a, Cox7a2, Hrob, Kctd9, Junb, Terf2ip, Wdr41,
Arsk, Rab3c, Fam174a, Zgpat, Phyh, Fut8, Clasp2, Cdip1, Slc5a6, Lsm5, Prex1, Eif4a2, Elp2, Usp20, Rbm34, Eef1akmt3, Slc35e4, Mrpl46, Arfrp1, Mettl2a, Wdr36, Itpa, Atp13a2, Alg1, Fcgr2al1,
Fdps, Chd3, Polb, Cdk7, Man1c1, Focad, Cep295nl, Dync1i2, Bcam, Kin, Uba5, Cacfd1, Secisbp2l, Ablim2, Bola3, Cep78, Rbm5, Hnrnpd, Gpsm1, Cables2, Slc25a35, Tmem234, Twist2, Ciao1, Rbms3,
Nptxr, Ddx51, Hadha, Vars1, Hsd17b11, Adipor1, Coq10b, Wdr74, Pcyt1b, Styx, Vamp1, Ppp1r12c, Xpa, Psmg2, Tmem129, Iqce, Zdhhc1, Lyrm2, Vkorc1, Metap2, Orc4, Mettl6, Slc25a28, Tbl3, Pou2f1,
Tmem62, Alg3, Ccdc107, Fam216a, Sesn1, Pnpt1, Ccdc88c, Zfhx2, B3galnt1, Zfand2a, Dop1a, Scfd2, Tacc1, Trmt6, Baalc, Psmd3, Tctn2, Tcf12, Dync2li1, Unc45a, Heatr5a, Rbx1, Inppl1, Desi2, Med16,
Maea, Ldah, Epc1, Ggt7, Naxe, Hps6, Ift80, Clpx, Znf740, Tbc1d8, Zfp451, Nt5c3b, Nop10, Siral2, Zfp213, Clk1, Dagla, C20h6orf136, Pex2, Zfp36l2, Arid5a, Trpv4, Rps21, Slc2a1, Eipr1,
Gfpt1, Tsku, Spryd3, Zbtb6, Cyp4f17, Snw1, Mroh8, Noc2l, Pofut3, Ube2z, Vdac3, Rbm14, Gm2a, Rhog, Eif2s3, Clcn7, Rbks, Vamp4, Tcea1, Leng9, Pinx1, Ddx28, Ddx39b, Abcb6, Dpy19l4,
Zfp709, Exoc8, Josd2, Xpc, Rnf44, Slc39a14, Ankrd49, Id2, Dtnb, Cdk10, Mad2l1, Ttc8, Rarg, Vps33b, Nup42, Cry2, Cnp, Mxd3, Acap3, Dnajc14, Fbxl17, Tmbim4, Wdr12, Gtf2h4, Armc9,
Acp2, Qdpr, Rarb, Tcam1, Ift122, Trit1, Shcbp1, Agl, E2f3, Phlpp1, Sesn3, Aadat, Poldip3, Dhrsx, Ank3, Atp6v1c2, Psmg1, Rbbp4, Adprh, Tcea2, Marchf7, Ccnt2, Zfp174, LOC680222, Cisd1,
Polr2b, Fam110b, Uvrag, Cabp2, Sf3b2, Col1a1, Zer1, Zfp24, Sympk, Amdhd2, Gng7, Atl1, Rpl4, Mrpl21, Narf, Inpp5b, Pdlim7, Chp2, Pspc1, Yy1, Dock5, Pdlim5, Mtm1, Slc38a6, Josd1,
Tcf7, Birc6, Trip13, Emc10, Socs4, Ndel1, Gsto2, Scnn1g, Cyfip2, Acad8, Flot1, Morn4, Kif18b, Cabyr, Mrps11, Tmem201, Kcnh8, Dcaf6, Gpam, Fam89b, Tcp1, Cisd3, Dhrs11, Aldoc, Spcs2,
Clba1, Ndufab1, Phb1, Cant1, Snx12, Clptm1l, Ctdsp1, Abca3, Rfx8, Taf6, Rubcn, Rtn3, Gadd45g, Ndufv2, Fcgr2a, Mcm8, Proser3, Skap2, Bud13, Rrp8, Polr2a, Klf6, Camsap1, Slc26a2, Gpx4,
Npdc1, Fech, Nsl1, Arf1, Tia1, Tmed4, Lix1l, Nme1, Nsmce2, Rer1, Cpsf3, Chmp6, Dffb, Eif6, Txn2, Vps35l, Mllt1, Npm3, Lmnb2, Cpeb4, Tas1r2, Acsf2, Timcc, Bod1, Setdb1,
Cited2, Dynll1, Uba6, Mpc2, Klhl8, Cdpf1, Cip2a, Ncoa1, Snx5, Cep57, Cep57l1, Miso1, Nsun5, Cep120, Rps25, Stoml2, Hacd2, Denr, Stag2, Ddi2, Rexo1, Akr1c19, Sorbs2, Zup1, Rpusd4,
Pclaf, Cox7c, Ppme1, Ssh1, Lamp1, Zfat, Dnaaf19, Trim59, Ippk, Cenpl, Map9, Stt3b, Deaf1, Rab11a, Cep19, Thap2, Atp1a1, Sav1, Ubiad1, Snrnp27, Wdr46, Mlec, Poll, Kank2, Gtf2a2,
Ndufa3, Ints3, Timm44, Mtdh, Lsm3, Txndc17, Rab31, Afg3l1, Col11a2, Pnpla4, Cdkal1, Epm2a, Tfcp2, Mrpl42, Zfand5, Bltp1, Slc35a5, Kctd19, Tbc1d4, Wdhd1, Acsf3, Gpat4, Gtf2e2, Rfk, Erh,
Bin3, Hebp2, Ppp4c, Stard13, Tars3, Ttc32, Zbtb37, Tigar, Edc4, Pogz, Ttc9b, Mrtfa, Wdr18, Bdp1, Hmg20a, Ubxn6, Rcn1, Otud1, Mkx, N4bp1, Tsr3, Ran, Glis2, Tbc1d17, Zfpl1,
Tmprss5, Mfsd1, Elac1, Czib, Skp2, Arhgef17, Pdxdc1, Akt3, Ankrd17, Fermt2, Ube2j1, Fbxo45, Dzip3, Prkag1, Ppp2r5b, Sphk1, Arl6ip1, Adamts17, Cep135, Orc2, Dnajc18, Cbx3, Dph1, Nfe2l1, Mrps34,
Ecpas, Rexo2, Cdc25c, Rgs10, Rcn3, Osbpl11, Saxo2, Kars1, Hspa1a, Plod3, Fxn, Gab1, Gpatch4, Ccnk, Ppp2r5e, Arfip1, Gemin6, Asf1a, Uaca, Hspa8, Eif3i, Snx17, Itgb1bp1, Kdm3a, C10h16orf90,
Pcsk7, Fxr2, Mxi1, Rab28, Lrrc47, Arpp19, Iffo2, Zfp189, Flywch1, Ankh, Olfml2b, Mrps18c, Zfyve1, Camta1, Arl16, Cep295, Plekha1, Tmem60, Gtf2h1, Rabac1, Ets1, Trpc1, Dtd1, Myc, Foxo1,
Bckdk, Atad5, Shisa4, Banp, Spring1, Mrpl44, Nup50, Snapin, Hspd1, Ogdh, Hps1, Wnt11, Kifc1, Dpcd, Arf2, Ctbp1, Ighmbp2, Cdr2l, Rtn4, Tomm7, Id4, Mknk2, Pi4k2a, Faap100, Timm22,
Eri3, Nudcd3, Uros, Bard1, Dhrs7b, Kif13b, Cog3, Ppard, Mkks, Slx4ip, Dhx35, Atraid, Gga2, Tle4, Ufl1, Ficd, Rtn4ip1, Emc6, Pten, Rpl17, Ccdc126, Ect2, Sema3c, Rab29, Bok,
Retreg1, Arid1a, Diaph3, Trim17, Mtrr, Pan2, Srp54a, Ldha, Ormdl3, Tmem198, Plk4, Atp13a1, Snrpa, Spryd4, Znhit6, Zbtb1, Sparc, Pabpc4, Derl2, Dyrk1b, Sec61b, Pafah2, Scrib, Rbsn, 2700097O09Rikl,
Cby1

Transcription factor: Hdac3 (histone deacetylase 3)
